# LINC00899 (long independently transcribed non-coding RNA 899)

Organism: Homo sapiens
Source: LncTarD

Positively regulated targets (1):
- DICER1 (dicer 1, ribonuclease III): Breast cancer, ceRNA(miR-425), cell proliferation(+);cell migration(+);cell invasion(+); PMID 31739288

Negatively regulated targets (1):
- RBL2 (RB transcriptional corepressor like 2): Spinal ependymoma, cancer progression(-);cell invasion(-);cell migration(-); PMID 31432742
